Organism: Drosophila melanogaster
Source: Alliance of Genome Resources curated wild-type expression

Genes expressed here (23):
- mir-8 (mir-8 stem loop): (adult stage, in situ reporter) PMID:26690827
- Dref (DNA replication-related element factor): (adult stage, immunohistochemistry) PMID:20346429
- upd1 (unpaired 1): (adult stage, in situ reporter) PMID:23038775
- Hey (Hairy/E(spl)-related with YRPW motif): (adult stage, in situ reporter) PMID:31310235
- EMC3 (ER membrane protein complex subunit 3): (adult stage, immunohistochemistry) PMID:38031990
- bun (bunched): (adult stage, in situ reporter) PMID:33961791
- esg (escargot): (pharate adult stage P11, in situ reporter) PMID:22055505; (pharate adult stage P11(i), in situ reporter) PMID:22055505; 34 more
- InR (Insulin-like receptor): (adult stage, in situ reporter) PMID:29212015
- ebd1 (earthbound 1): (adult stage, in situ reporter) PMID:28708826
- Su(H) (Suppressor of Hairless): (adult stage, in situ reporter) PMID:20681020; (adult stage, in situ reporter) PMID:26690827; 3 more
- mew (multiple edematous wings): (adult stage, immunohistochemistry) PMID:23410794
- Pvf2 (PDGF- and VEGF-related factor 2): (adult stage, in situ reporter) PMID:18284659
- Fmr1 (Fragile X messenger ribonucleoprotein 1): (adult stage, in situ reporter) PMID:29212015
- spi (spitz): (adult stage, in situ reporter) PMID:21167805
- mir-ban (bantam): (adult stage, in situ reporter) PMID:24262985
- mys (myospheroid): (adult stage, immunohistochemistry) PMID:23410794
- Ret (Ret oncogene): (adult stage, immunohistochemistry) PMID:28899900
- Tsp2A (Tetraspanin 2A): (adult stage, immunohistochemistry) PMID:30650359; (adult stage, transcript expression) PMID:30650359
- p38b (p38b MAP kinase): (adult stage, in situ reporter) PMID:20346429
- lin-28 (lin-28): (adult stage, in situ reporter) PMID:29212015
- klu (klumpfuss): (adult stage, transcript expression) PMID:30650359
- lncRNA:CR46040 (long non-coding RNA:CR46040): (adult stage, transcript expression) PMID:36930573
- EMC1 (ER membrane protein complex subunit 1): (adult stage, immunohistochemistry) PMID:38031990

Further genes annotated to more specific terms (9):
rl, zfh2, Stat92E, Sox21a, E(spl)mbeta-HLH, Sxl, Egfr, H, msl-2

Structure: enteroblast
Non-proliferative cell that arises from the division of an intestinal stem cell in the adult midgut and is committed to differentiate into an enterocyte (Zeng and Hou, 2015; He et al., 2018; Reiff et al., 2019).
Identifier: FBbt:00110205
Synonyms: EB; enterocyte-committed progenitor cell; Notch-active enterocyte progenitor
Parent terms: is a somatic precursor cell; part of adult midgut epithelium
Child terms with annotated genes: enteroblast of posterior adult midgut epithelium (13)
